Transcription factor: BATF3 (basic leucine zipper ATF-like transcription factor 3)
Organism: Homo sapiens
Source: TFLink, small- and large-scale evidence

Targets (3092):
CRISP3, BICRAL, CSMD2, BANK1, TNFSF9, NAPSA, ACAP3, NAGK, S100A4, GALNT7, CCT6A, SLC6A9, OPALIN, DDX51, DGKE, NUP205, MIDEAS, TNFSF13B, CECR2, DNTTIP1, EFCAB11, MMP7, BTG2, TRAF3IP3, ADGRG3,
LYRM4, LPGAT1, TAOK3, NRXN3, TMEM263, LHX6, PPP1R12B, ANAPC2, RBM39, KSR1, NUP155, REG4, IKZF2, EFCAB6, NADK, DENR, SLC7A11, PHF8, TTK, RECQL5, NPAT, ALAS1, CCDC196, MTUS1, RAD23A,
ARG2, CASP6, DRC1, INO80B, MTHFD2L, NDUFS3, CNOT2, ING3, TMEM243, CALCR, ACTN2, TRAPPC5, MGST3, KRT6A, AUTS2, DDX47, LARP1, KCNMA1, BCL2L13, TRMT1, VMP1, DUX4, MTRFR, DFFA, SAP130,
WDR25, NF1, EVPLL, CD59, CELA3B, SH3RF1, ADGRV1, EIF4G2, KDSR, CLDND1, ABCA7, ZNF589, DCTN1, NLRC4, WDR64, THSD4, PANK1, NELFE, UBB, CYTIP, KIR2DL4, MAP1LC3B2, UBP1, ATP2B4, YY2,
C11orf24, KLHL6, MYOF, TBL1X, DHX15, SLC35F5, PTPA, KCTD2, BORCS5, GNG4, PNLIPRP1, TNIP2, IPO11, RAB18, MROH7, MX2, PASK, CAD, DPY19L2, FAM107A, SCYL2, SLC7A7, CEP85L, SECISBP2, IQGAP1,
SLC25A28, LTBP1, KCTD13, ABT1, B4GALT6, SNRK, STK40, RGS22, RPL34, CCNK, EPM2A, SULT2B1, SLC22A11, HSCB, TEX9, PFDN1, SYNCRIP, ARF1, ERI2, DIAPH3, ZNF627, CCDC159, TRAF3IP2, SEC14L1, EBAG9,
CDC42BPA, SMARCA2, PRMT7, ADCY5, OTP, GPNMB, ZPBP2, LRRC23, NELFCD, NUDT17, WARS1, NR3C2, GGA1, EPRS1, PLEK, GLIS3, PALLD, FAM227B, DNAJC17, TOMM22, LIAS, SMG8, BHMT, METTL3, SLC16A14,
IQGAP2, CYP19A1, SEPTIN9, ATP1A4, COPS5, ARHGAP26, PKIB, KLC1, SOD1, PRRC2C, COX6A1, CCDC88A, GDAP2, ARHGAP15, ATP7B, NAV2, GIT1, GPR84, ERAP1, AP3S2, PTPN6, VLDLR, ABHD4, GORASP2, ENO3,
UBE2J1, PGAP1, KCNN4, OSBPL9, GPBP1, TRMT44, IKZF3, LRIF1, ARHGEF9, MORC2, DCAF17, ANXA4, IVD, BAALC, CC2D2A, ZCCHC8, ATF6B, RXFP4, PMPCB, EPS8L1, ANKS6, NDUFB5, CUL1, RPL6, CPNE2,
DUT, SPTBN5, PRRC2A, KCTD20, UQCRC2, FBXO48, CRYGN, ENC1, ADGRE3, CCDC15, SMU1, BAG1, COA1, GPR137, CTSZ, LINC02694, PNPLA1, CACNA2D4, RGL1, TMEM97, VEZF1, ABCD2, ABCA3, GCNT1, BZW2,
CTHRC1, CSDE1, CEP70, MNT, HOXC10, FCSK, TADA2B, GAPVD1, CEP250, SLC20A2, NDUFAB1, FCER2, DDR2, CYFIP1, TTN, SF3B6, KIF17, FOXP1, AKAP13, NCOA1, CALM2, CHEK2, MED30, TRAPPC9, SPICE1,
CMSS1, YKT6, ADAM9, BATF3, CCL3, ERVFRD-1, PDCD6IP, PPM1A, SPRING, GPN1, POLM, JMJD7, FANK1, MYO3B, ELP5, LUZP6, TNF, PBRM1, NRG4, CDKL4, HERC5, TFEB, BCL2A1, DRAM1, SETD3,
SPOCK3, PCGF6, SGPP1, RASGEF1C, SFRP4, USP54, SMG9, GPX3, TRAC, HK1, LDLRAD4, CACNA1A, MPRIP, TNFAIP1, TMEM14B, EFHB, TCP11, BRSK1, BTD, MARCHF7, TCF25, DUSP1, EDEM1, APOBEC1, NDUFS4,
TMEM8B, RRAGC, ELK4, MAFF, EPB41L4A, CAMK2D, XRN1, SRFBP1, MSL3, KLRF1, CDH18, MYEOV, STXBP3, LY9, SLC39A13, GFPT2, GDI2, UBE2V1, CSF1R, CNOT12, SEC23B, PITPNA, ZBTB18, MDGA2, KBTBD4,
ACACA, CRKL, BIN1, GON4L, CCL15, NHERF2, AHI1, FGF12, LGI1, SMAD6, RAB5A, MALRD1, PSMD3, MINDY2, RHOJ, GLYCTK, CPSF6, GPX5, TARM1, SLC39A11, CTNS, SEMA5B, MTSS1, CLCC1, PPP2R5B,
RHEBL1, TBCE, CD9, ACTA2, TTI2, ABHD13, CCRL2, ROGDI, DOK1, PMCH, PKM, MAP3K21, CSF3R, UBAC2, INAVA, ATPAF1, TRIM40, KLHL12, PARD6A, DHX36, DLGAP1, DCUN1D5, DOCK10, PROKR1, FARP2,
ANK2, CCL18, TSTD2, H2BC18, CLIC5, ARMH3, UBAP1, TIMM44, CST7, SUPT5H, MED9, CDC123, GLOD4, ANKUB1, NSUN7, LIMK1, HAUS8, NUP153, UBE2I, UTS2B, PLEKHH3, NPBWR1, GZF1, DNAJB6, EHD4,
COG8, RGS3, CCNH, SLC13A4, AGPAT5, ZNF678, ARHGEF26, OSGIN2, UBALD1, CYP2R1, ZNF24, MTOR, PLEKHG1, CBX4, PNN, VAMP5, ERH, PIWIL2, DDRGK1, GRIN2A, LIN7C, SLC6A6, RHEX, SYCP1, TMEM154,
FLOT1, BSDC1, DENND4A, ZNF830, CASK, WDR36, ITIH4, RALA, PPP2R2A, IL10RA, NFX1, RAPGEF6, PYCR1, IL21R, DCAF8, FCAR, RNF182, PPCDC, RANBP3, ID1, VPS9D1, ASAP1, CIAO3, PLOD2, LUZP1,
DDX10, PUM3, URB1, MT-ATP6, TBPL2, TTC16, MPO, CDK17, CD244, CLEC1B, CISD1, ANKRD28, HECW2, IQCB1, UBALD2, SOX6, DOCK7, FST, STX12, TOPBP1, IL23R, TRMT5, TNK2, OASL, ADGRD1,
RPS6KA1, ARHGAP4, SDK1, MIA2, TOR1AIP1, G6PC3, DAAM1, JPT1, ZNF292, GPAM, JMY, ADAM28, LIN37, COMMD3, ADAMTS1, PDAP1, MBTPS1, RBM28, LILRB4, ST3GAL5, FZR1, MED20, SHC4, TCTN1, IL31RA,
ANAPC7, PDE7B, USP16, MRPL46, OR51G1, MBTD1, TOX4, VPS45, TBC1D23, SAP30BP, F11, PNKP, CSNK1G2, CD163L1, KRT8, MT-ND4L, GALNT3, TMEM217, ENTR1, MCM4, PUM2, DLC1, SLC37A3, TGFBI, LIPC,
MAPK13, STK3, ARMH4, NCEH1, EFCAB5, DAB2IP, BYSL, ASB8, NRDC, P2RY6, LRRTM4, FER, C3, DIP2C, TSPAN1, SH3RF2, SH3GLB1, EID1, CYP4F8, TXNDC15, MUC7, TECR, FBLN5, OCEL1, PTPN22,
AQP3, COG2, TOMM40L, SLC35A4, AFF3, CALM3, IGHV3-73, H2AC12, PAFAH1B1, PECR, SNX11, CRYZL1, RHOQ, M1AP, PRCP, RUNX1, ZBED11, CDKN2B, ZDHHC7, CPNE9, LAMA3, IQCF3, WWTR1, SMCO4, RNF44,
ZMYM6, TM9SF2, SEC31B, HP1BP3, SYT11, EPB41L3, DENND2A, RAB11FIP5, NARS1, MLIP, OSR2, RERE, CDC50A, FCRL6, ZNF235, RAD23B, NUP214, PPFIBP1, HLA-G, EAF2, MINAR2, MAK, MTTP, ITGB1, CHRNA6,
TMEM39A, LRWD1, HIBCH, PIGX, BCL2, NIBAN1, RIIAD1, NPW, CD86, ZSWIM5, RAB8B, IFNGR2, ARHGAP25, SMCHD1, OTOGL, SORBS2, MERTK, ANXA3, FOXRED1, ZNHIT2, SMG1, FLAD1, SIPA1L1, AZGP1, SOCS7,
FXYD2, FASLG, WASHC3, CLIP4, FBXO39, GALNTL5, TIPRL, QPCTL, NDEL1, NIBAN2, APC2, POLI, SMARCD3, DTHD1, CILK1, CACNA1C, CCDC66, CCT5, SLITRK6, SLC12A8, GPR18, DEPDC4, TACSTD2, PHYKPL, ISG20L2,
TGFB1, PJA1, SGK1, CTU2, C1D, QTGAL, WDR45B, MYH9, HTD2, CAPN11, PRPF40B, FBXO21, HEATR5A, DNAAF8, ZBTB11, ABHD12, HELB, UPF2, AHCYL2, GRAMD4, EHHADH, THOC2, RPS18, CDK10, HOXC6,
BCL2L1, NCOA7, KRTAP5-3, GRAMD1C, OR4K13, DPP6, CALCRL, AARSD1, TMPRSS12, MACF1, PIK3R1, RAD54B, VDAC1, APTX, ZBTB37, RNPS1, P4HA2, NGEF, CALM1, KIAA1217, CAB39, NBAS, PCK2, ABCC11, IKZF4,
CXCL11, MPP1, HIF1A, BLM, NGLY1, SEPTIN7, CRLF2, ANAPC1, WASHC5, PLAAT4, SFTA3, ESRP1, PRLR, DGKA, TNFSF4, SELENOP, PALB2, XRCC4, KCNE3, ZBTB21, NOC4L, PABPC4, NELFA, SMDT1, STIM1,
TRAJ34, GAS7, ERN1, TNC, SF3B4, MSGN1, EPS15, STAU2, WDR4, DSN1, SBF2, SLC47A1, CDH11, RBPJ, HTT, ATXN2L, MORN1, ZXDA, NKTR, SEC11A, CBX3, UBE2S, CNGA4, POC5, APOOL,
TUBB2A, C2orf76, GOLGB1, PRMT8, KICS2, EGF, ASPH, NDUFA12, SIGLECL1, SLC2A4RG, LRRC8A, SLC30A9, ZEB2, SPOP, ATP9B, ITK, CNDP2, STAT1, TAL1, ORMDL3, STX8, NUP98, R3HDM2, PLXND1, CHAC1,
WDR11, HMGCS2, C12orf57, KEAP1, TBL3, GALNS, CLSTN3, TRPM8, SOX10, KLRC1, CCDC70, RNF31, PEAK1, CORO7, MCTP1, LCN15, SANBR, XRRA1, MAGOHB, MUC4, MICAL2, C4orf46, RAB3IP, GPR55, TSPOAP1,
CDH24, ERCC4, EYA1, CCDC171, CHMP2A, DNASE1L3, ZNF683, CDKL1, SEPTIN2, COQ8B, RHOT1, CCDC59, GCC2, CD63, SFSWAP, COQ7, GALNT9, NSD3, UNC13A, MYO5B, MAP3K4, CAMK2B, HTR2B, C12orf42, TMEM161B,
TRMT10A, SPX, PRR3, RPLP2, COL1A2, TNRC6B, DENND1B, CDO1, WEE1, KIF1A, PIP4P1, CFAP107, CREM, CHMP4C, COG3, MAP3K7CL, NDUFV3, KIF23, LAMA1, KANSL3, BBX, CYFIP2, TXNDC12, XPOT, DGKD,
LIMS1, MASP2, PTPRC, FAM107B, KNTC1, BBOX1, TMEM140, PIEZO2, SNF8, PHACTR1, SLC1A5, JMJD1C, EEPD1, PKNOX1, PEX13, HSD17B11, EML6, DRD2, MT-ND5, VIRMA, PIM3, NEO1, EIF3H, RPL22L1, OR10A4,
RAB39B, CDC5L, SCAF11, CAPN2, LYST, OR5F1, SLC17A1, FLNB, ANKRD22, TBCD, CLPB, EZH1, RBP1, CORO1C, NSMF, TNS4, ATG5, PSG7, LYRM1, RIPK2, PARP14, FKSG54, OPN5, RAI14, CLEC2D,
GLT8D2, DKK3, AARS1, EMC8, C4orf33, YTHDC2, NECAP1, DOCK5, TENT2, FANCA, LRRIQ1, GPR171, LRIG1, AMPD3, COMMD6, ZBTB38, RPA3, WDR3, RGS9, COMMD1, ABCD3, SPHK2, AP1M1, MT-ATP8, SIAH1,
TMEM114, MRTO4, WDR91, ZBTB44, FYN, PRNP, DGCR8, SLC26A4, RNF212, OSBP, CATSPERT, ALG3, CDC42SE1, SUB1, DMBX1, CHN1, BIRC6, STXBP6, GATM, NR3C1, AP1AR, PINK1, IFT172, TMEM105, ACTL7A,
OGFRL1, TBXA2R, TP63, AP1M2, SRI, PDCD7, CARD8, SCLT1, CEBPD, SREBF2, KRTAP4-9, PLAT, OAS3, SLC35F3, BLVRA, OPA1, GOT1, AKT3, SP140, PTRH2, ACAD9, RIPOR2, TBC1D25, CALD1, SEMA4D,
PHRF1, CTSH, PROB1, CASP8, BACE1, ADAT1, CCNB1IP1, LAIR1, ZMYND10, HECTD1, CIB3, SLC25A23, ALDH3A2, CFLAR, MYC, P3H2, SNU13, HMG20A, PAPOLG, S100Z, PCBP3, CSTF2T, TRPA1, LILRB1, MAPK14,
KRT85, HNRNPH1, CCND2, SOD2, CLTC, GZMH, HHATL, DEGS1, TNFAIP8, N4BP2L1, DNAH17, WDR59, ULBP1, MALSU1, SCFD2, AGFG2, OR8D1, CIROZ, CHCHD5, BTF3L4, FKBP1A, SCAI, CMC2, C9orf43, NR4A1,
PALM, VPS52, SNORC, SCAF1, MYOCOS, TMBIM6, HMGB4, SHKBP1, H3C1, MUC22, USP9X, TRGV2, MARCHF10, SPAM1, MED12L, RAB3D, SSBP1, STX1A, NAE1, LDB3, SAXO5, DHRS4L2, FLI1, SPATA4, HYDIN,
AKAP6, NUBP2, MEIS1, PTRH1, SCYL3, ATP2A2, ZMAT1, HNRNPF, LGR4, EEF1AKMT4-ECE2, GLIPR1L2, DYNC1H1, CD200R1L, COX8C, SLC15A4, SBNO1, ILF3, POLK, MEIOB, TAS2R13, ZNF548, RPGR, FREM1, ZMYM1, NTRK3,
LRRC8B, PUSL1, SLC39A9, IGFBP6, NSMCE3, IPPK, EIF4E, RP9, STAT3, ZBTB43, RMC1, ITGB6, GLUL, HAVCR2, PCSK6, CLCN6, CPM, MED12, DUS1L, SLIT3, SPANXN2, OR8J3, PPP3CA, PSMB4, NTRK1,
GRAMD1B, DDX27, LIPT1, BCL2L10, EIPR1, SERPINE3, UBE3C, ZNF462, PRKCH, TFRC, TOM1L2, CNIH3, LNPEP, NUDT18, SUN3, ELF1, INTU, TERF1, FRRS1, STRN4, GPT2, PNPLA6, CEBPG, MASP1, LTN1,
LSM14A, CD2BP2, NUP42, PFKFB2, IL7R, FGG, CHI3L2, ZNF771, SERPINF1, PLRG1, HILPDA, TTC23, PFAS, TMEM68, WFDC3, JOSD1, VSIG10, PLXNC1, ITPRIP, TACC1, IRAG2, GLYR1, DEFB129, SLC67A1, GATAD2A,
CLN5, UBASH3A, LOXL3, KCTD3, REPS1, KLHL24, ESS2, GRSF1, NTMT2, KCTD6, OSGIN1, BAIAP2, SKIL, BCAR1, ODAPH, POU2AF3, HAUS2, CRADD, SUN2, SOX5, VWA5A, ECE1, PCLO, TIGD7, KBTBD7,
CPLX1, ATP5MC2, THBS4, KDELR3, MED11, WT1, ZBTB35, USP49, TG, CD274, CCDC197, RPL24, TRUB1, NIPA2, ATP8B2, CREB5, LSM12, DAB2, SCML2, RIN1, KLRD1, UNC13C, DNAI4, MCC, ZNF641,
BRAF, ZNF335, STARD10, DDX60L, TSKU, SESN2, METTL8, C17orf107, KANSL1L, ITGA1, SCNN1B, TMX1, PDXK, VCP, C5, RPS27AP5, CEP350, GNPDA1, NSRP1, TRAV8-4, RMND5A, MAP7D1, LGALS3BP, TENT4B, RGS1,
DENND4B, CCNG2, NHSL2, PALS2, RHEB, CAMTA1, FADS3, SEMA3A, DENND3, CYTH4, PLCE1, CASP10, AP3M1, SCAMP4, MTHFD1L, MPDZ, DEPDC5, SBSPON, TRAJ12, CCDC124, PLOD3, ZNF821, SEZ6L, RBBP8, ABCE1,
CORO1A, XPR1, SGTA, SF1, PACSIN2, CDC14B, AGR2, KTN1, WDR70, CTDNEP1, MTURN, TSSK4, TM2D2, TEC, TMEM229B, CD160, WRAP53, PUS1, PHGDH, TCF7, NELL1, MRTFA, GTPBP3, CLIP1, SIRPD,
DCUN1D2, AKAP7, RCHY1, LRRFIP1, CCDC18, ANXA2, GEMIN5, TARDBP, FILIP1, H2BC15, SPON2, MARCHF6, GC, GSAP, CCDC50, ATP13A4, USP53, SASH1, TRAJ11, FSTL4, CD36, STARD3NL, PGK1, IFT122, C20orf204,
DPYSL5, ZSCAN2, TTC33, TPT1, JAG1, KRTAP19-7, CIPC, HLA-DPB1, SPRED2, SREBF1, POP5, VWCE, SLC9A9, TUBD1, STK38L, GREB1, EXOSC10, LRRC4C, TAF1B, DOCK9, DNAH2, HSPH1, DUSP22, MIDN, ATP2C1,
FBLN1, DTWD1, NPHP4, IRF2BP2, CCT4, PLK4, THADA, DPF1, PRR19, ARMC6, HRH1, HSPA9, COLQ, UBXN4, CATSPERE, ZBTB17, APOBEC3B, SNX2, LYN, SAR1A, POC1B, CPQ, ADAM20, PCSK7, EMP1,
ANKRD53, PRPF40A, HIPK1, YTHDF2, PHKB, LRIG3, GPR160, PEX6, GLYAT, CTNNA2, GLO1, USP30, RP1, ZNF16, RSPO2, COCH, STAMBP, REST, SHISA5, MYO16, ABCC10, CLASP1, COX7A2L, ZNF555, H1-4,
ALDH1A2, GEMIN8, RAB11B, ANTXR1, DYNC1I2, RIOX2, LHFPL5, CCDC9, ACOX3, OMA1, TMEM192, CATSPERG, AAK1, DCBLD1, METTL15, BCAT1, EMC1, PPP2CA, AHCYL1, DPY19L1, TAC1, CDC7, CD28, ATP6V0D1, SPIN1,
TAGLN2, FXYD6, PTPRE, HNRNPM, PLCG2, SYNE2, ETF1, PUS10, PCDHGA5, SORBS1, RBBP6, FBN1, CLEC7A, PRR29, ANAPC10, CCDC88C, OLFML3, BMP7, ALG1L2, B3GNT7, PNP, PARVG, PAAT, OR6F1, CD226,
ZFYVE26, SAMSN1, RUVBL1, HINT3, RBM25, NPHS2, SLC33A1, SWI5, VIT, CFHR4, OR4K5, BRD2, ARNT2, ITGB2, HEXB, ACD, RASGRP1, TMEM260, ABHD16A, VOPP1, ATG7, TMEM222, SLC22A4, TBC1D9, SYTL2,
FN1, METTL25B, RPL9, COQ10B, MLLT11, ZNF75A, CEP41, CAMK1D, THOC1, BRD10, DPM1, WBP1, KIF25, PTPN2, SH2B2, TMEM144, PTPRM, APBB1, SEPTIN12, ADCY4, KRTAP19-3, SYNE1, TMEM156, KLHDC4, ATG10,
TMOD1, CRELD1, PHB1, FBXL2, TARBP2, C2CD2, ERBIN, ANKS3, ZC3H7A, CRAMP1, CHAF1A, PLD2, ANKRD13D, QTMAN, CDC37, ATP1B3, GPR137B, LRMDA, KRTAP2-4, SZRD1, KLHDC1, CTTN, SUPV3L1, LRRC41, CDC25A,
TMPRSS11D, SLCO5A1, FAM227A, CACNB1, CTNNA3, MDM2, ZFAND2A, R3HDM1, FILIP1L, PDCD1LG2, APBB3, SMARCAL1, OCIAD1, CNTROB, KIF13A, PPP5D1P, CHMP3, PHPT1, LHFPL2, GSN, H2BC5, DNAAF11, IFRD1, AGTR1, PLCZ1,
INPP4B, CEP63, GRIP2, EGR2, DCTPP1, MTHFR, PRDM10, ABCF1, RPS20, TPM4, TM9SF4, PARP16, PPP1R16B, KHDC1, GML, TYW1, KRT25, TVP23B, DBI, KIFC3, MFGE8, GREB1L, SAMD3, TRNT1, ARHGEF10L,
NUFIP2, GTF2H1, TBCK, DOCK8, MOK, LIMA1, FBXO25, PSAT1, VIM, GREM2, VPS13D, EPAS1, ATG16L1, CLNS1A, PYCR3, GAD1, MBP, TAS2R30, PLEC, CRK, THAP9, IFIT3, C9orf72, FMO4, RGL4,
ZNF189, SLC38A1, GARNL3, UCHL3, IPO5, HBS1L, CDADC1, CHCHD6, GGT1, EEF1AKMT4, MFHAS1, SARAF, CENPK, TJP1, SRA1, PADI4, FAM216A, PIDD1, LCMT1, PPID, MNAT1, SARNP, SPP1, HES4, ZNF438,
CCDC144A, TRAJ7, ATF7IP, ATP5ME, MTRF1L, PAFAH2, ARIH1, NCF2, ELP3, TRPM7, CYCS, CLNK, NPNT, H2AC14, TEAD1, MYL5, P4HTM, SLC2A1, MED28, PCNX1, HSPBAP1, DNM2, P2RY12, CSK, NAA80,
ARPP19, TTC12, DHX35, ZC3H11D, BAZ2B, FBXO38, AFDN, TESMIN, RTF1, PCIF1, KCNK1, KBTBD11, GPR155, MED13L, NANOS3, ABITRAM, NFKB2, CCM2, RMDN1, RFFL, CD101, DMAC2L, FSTL5, GSG1, KCNJ16,
ELOF1, IFT27, TK2, FOSL2, SPOCD1, NEK11, ZNHIT1, ASXL1, RNF41, PAK3, PPARGC1A, KDM6B, ERMARD, ADGRG1, SGMS1, PLD3, GIMAP8, FBL, CDC42, ARHGAP11B, LRRC57, DOCK8-AS1, TYRP1, CPED1, SIVA1,
SLC25A19, PFKFB4, LMTK2, ERLIN1, ZBTB14, BRWD1, GALNT5, MYH11, CLASP2, BPHL, IL16, ADAM22, CDKAL1, SLC41A2, DMAC1, ASXL3, RDH11, NDUFAF2, TLK2, PDCD1, SUN1, HGSNAT, ARSB, ALMS1, CTNNAL1,
ORC2, ERCC5, SLC1A3, SEMA3B, RHBDF1, ATL1, RSRC1, MARCHF1, ADNP2, ASB9, RGMB, CARNMT1, PRELID2, MCPH1, ATPAF2, EXD3, UBR4, RNH1, RASAL2, TM7SF3, EMC10, RFK, HMGCL, CNN3, NMUR2,
TRIP6, NFE2L2, MAP1LC3B, FCRLA, CYP26A1, ELMO1, DNAJC27, PBX1, PIK3C3, MGLL, KLHDC8A, PLA2G6, RMI2, IL1R2, SLFN12, NDRG4, GNAI2, TRAPPC1, FAIM2, PDE12, ARL14EPL, GPN3, OARD1, ERAP2, CPE,
PAM, RDH13, CALCOCO1, MEMO1, SLC35B3, LZTFL1, SMIM20, DDX59, MEF2C, SYNRG, SCN8A, PDE4D, FAM184A, SCAMP3, INTS4, EFCAB13, TMEM179B, DLEC1, HSPA8, EIF4G3, GFAP, RORC, UHRF2, SALL4, LYRM7,
REV3L, CCNJL, UMOD, OR2T1, FLVCR2, CMKLR2, PGBD3, PAIP1, CD163, CHMP7, C22orf31, STARD7, RNASEH2A, MAPKAP1, SLC22A23, LOX, SPOCK2, GRK4, RNF183, FCAMR, AGPS, ANXA6, VGLL4, TMEM198, SPCS2,
PDLIM3, LINS1, FBXL5, PDGFA, RALGPS1, BNIP2, UBA7, SLC9A1, LMBRD1, TSGA10, FCRL4, FBXO3, ETFDH, CREBBP, COTL1, PDP1, ADD3, GDE1, TBC1D4, FAM153B, OR2L13, NEK7, SMIM15, GNAO1, SMYD3,
MCUB, ZNF460, HNRNPC, RHOBTB3, GFM1, LIME1, MCFD2, SRSF7, PLCD3, ICA1L, ZBED6, SLC49A4, EML2, RPL21, MATCAP2, ZC2HC1B, FAM193A, TRAV2, PCDHA5, LARGE1, CNOT11, AHNAK, MYH4, CCT6B, PLIN1,
CABCOCO1, CDK18, MAP2K6, GUCD1, PURB, CCDC28A, ARL8A, ACVR1, RBM42, RACK1, TNFRSF8, TDP1, GLRX3, EIF2B1, SAV1, SCAND1, ODAD2, PRR14L, NLRP2, ENY2, CEMP1, CLK3, OR2V2, MCAM, CD68,
RAB13, MDM4, MSANTD2, TENM2, VAV3, CLN8, LRRK1, BUD13, ATG2B, SCIN, ZNF443, G2E3, TCAIM, RPP14, KLHL4, IVL, DTNB, TRHDE, MDH1, SPATA24, FAM117A, KCTD16, POLG2, NTNG1, SCG5,
CHN2, ARL15, FRG1, STXBP1, PIK3R4, AKNAD1, TMSB4X, RELCH, FBXO34, FAAP20, SULT1E1, CMC1, EGLN2, MIB1, ITGA6, SLC16A1, DUSP7, PARN, SLC10A5, MAP2K5, NECTIN3, MARVELD2, PPP2R2D, RGSL1, ESYT2,
BTN3A3, HRH4, ATP1B1, MYO9B, FBXL20, SERTAD2, MAPK6, ITPKA, TCEA2, QSER1, IL26, RSF1, EIF3L, HDHD5, RPL36AL, ZNF543, EFNA5, CCR1, PTPRQ, MLH1, TBC1D10A, ARID1B, MYH10, MAPKBP1, HHIPL2,
UBE2F, DCUN1D3, H2BC12, POLDIP3, TEKT3, XIAP, TMEM33, RSRP1, SPATA12, NAMPT, POLE3, GPHRA, PLB1, SLC25A36, ZCRB1, LGMN, NDUFA7, DOCK4, ATM, TNFRSF17, UTP18, YIPF1, ANKRD11, PTGR3, PDSS2,
MSRA, COBLL1, MORC3, CFAP418, BRD1, RASSF2, ATP8B4, SCFD1, AMN1, NUP188, MGAT5, NCAM1, SKIDA1, RNF10, NSUN4, TMTC1, ZC3H4, KRTAP2-3, ZNF76, NUDT9, PDZRN3, TLR1, PREPL, PHF11, DNAH12,
WWOX, UBA52, PROSER3, ZDHHC16, ITM2C, FARP1, CNOT10, RASGRF2, PRKAB1, RIC8B, POU2F1, OGT, AFF1, MKNK2, GTF3C1, CLECL1, HECA, YES1, PPP2R5C, EIF2S2, SLC38A6, SCIMP, SSUH2, TGIF1, GOLGA8M,
SLC35A5, PRDX4, CCDC136, CNR1, LRRC43, RAB37, SMIM12, CTSK, LARP7, GSTO2, PANK3, ARB2A, TMEM117, PDPK1, TRAV12-3, MED7, RO60, INPP5B, TNRC6A, IVNS1ABP, RTBDN, TBC1D1, SLC35H1, GPR3, RNF103,
SUGCT, RFX5, BRCA1, PTP4A2, ZNF577, CAMTA2, VEGFA, GARS1, IRAG1, ALS2, C1orf141, TNKS, SLC25A12, RBKS, SSNA1, DPEP1, GET1, MT-CYB, EIF2S3, ZRANB2, SLC25A33, NISCH, SCARB1, HTR1F, CCR3,
RFX1, EP300, TNS3, ITPKC, KPNA1, ZDHHC17, SLC25A46, CHLSN, TMEM91, PRKG1, APOBR, SNAP23, OTULIN, ADAT2, KLF6, SH2D4A, MCCC2, MBNL1, AOPEP, TRABD2A, ODAD1, MTHFD1, DST, CXADR, CHRM3,
ACSM3, TNPO1, MMACHC, PCCB, CD99L2, CCDC28A-AS1, CCR5, TRIM2, EHF, HAUS6, ARPC5, STX5, UQCR11, IL1RAP, KLHDC10, URGCP, ADD2, SLC25A15, MAPK1, SORL1, NPAS2, GBP4, EPC2, OR2L5, MBD4,
AP1G1, PMFBP1, ZNF57, DNAAF1, ANO2, RABGEF1, RBM47, CSTA, HMMR, BIRC2, GPAT3, MPG, LDLR, CMTR1, SUPT3H, LRRC59, C2orf92, HTR1D, NEUROD6, HSPB6, POLE4, DNAJC28, CELSR1, DAPP1, S100A2,
ZNF276, ZBED3, PSMB3, HNRNPU, ATXN1L, ZNF217, UMODL1, FOSL1, POR, HNRNPA2B1, POLQ, UBE4B, TCF4, IL5RA, IL10, PLPPR4, HPS5, SEPTIN11, UTRN, FEN1, TBC1D14, RBM33, ODF2, RFX8, RAB30,
MYO1F, NAALADL2, HYAL3, CCDC167, GCM1, KALRN, PRB3, XKR6, NINJ2, IL1R1, SPAG5, TENM1, LONRF1, C3AR1, ERI1, RAN, GBP6, WIPF1, DGKI, CYSTM1, TMEM205, BCAS2, IBTK, VWA8, ADRM1,
SH3GLB2, ZC3H11A, NBEAL1, TMEM220, COL7A1, B4GALT2, HDAC2, COL21A1, RAI1, UBE2Q1, ATP6V1E2, UBN1, AKR1C2, RUBCN, LRTM1, XPNPEP1, MROH1, ZCCHC7, FKBP11, CCDC163, C1orf74, USP36, MON2, DUSP14, RABEPK,
RNASE6, MIR9-1HG, KIAA0232, MIA3, CEP295, PTPN23, SLC35E4, UFSP2, BCS1L, AZIN1, EHD1, C18orf32, CHSY1, C4orf36, SETD5, ZNF839, METAP1D, ALG13, MRPL55, DXO, MT-ND6, CZIB, TRIB3, ZNF662, FAM114A2,
AGPAT4, HIVEP1, ORC1, SLC13A3, ZFYVE27, PRSS2, FOXN3, PEX16, SQSTM1, FAS, EGFR, NBL1, YARS1, POTEF, PRDX1, DYRK4, SLC12A6, PSMA1, RPL3, DDIAS, MYCBPAP, JOSD2, MTMR4, SMPDL3B, IL12RB1,
TPRG1, ARHGAP30, GARIN5A, NINL, CTSC, CD2AP, AGTPBP1, GBA1, ERI3, RNF145, MOCS3, GNL2, PPHLN1, MYB, PLA1A, WDR46, UQCC4, TMEM63C, LCP2, TSPAN19, SMIM18, SCPEP1, SPATC1L, UBE2E1, ZNF334,
EXT2, SLFN12L, NOLC1, MRRF, TMEM234, USP34, KIAA0319L, GGA2, AKR1B15, CUEDC1, ZNF623, HDGFL3, FXYD4, MAP3K13, CCNY, CDK5RAP2, ARID4A, C10orf90, ATOSA, BUD31, SPATS2, ZMAT2, RPS28, NT5C3A, MRM3,
RABGAP1L, EIF3E, KIF3A, RTP3, RTP1, KRTAP1-5, IGBP1, CFAP52, ZNF593, DNAH7, PARP4, SHMT2, B4GALT5, UPP2, TIAL1, GNGT2, MRPL1, RBPMS, SRCIN1, TSEN15, ZDHHC4, QTRT1, NEK10, PPP1R15B, ETV5,
ZNF687, DHDDS, PRKACB, NEK3, FOSB, TRIB1, CALCOCO2, GKAP1, SC5D, LIFR, DUSP10, YTHDC1, SAG, NUBPL, CAMSAP1, UBE2Z, LCP1, TRIM69, TGFBR1, CATSPERB, NFKBIA, CNGB1, ATXN7, SEMA4B, RUBCNL,
TBC1D32, SUSD1, TBL1XR1, UBE4A, ECE2, NSMCE2, WDR1, MYOM2, NUMB, IFI16, NBR1, TRAPPC6B, ZNF43, NDUFA9, LRP10, PNPLA7, RNF13, ZNF280D, DLX1, TBPL1, CHTF18, CAPS, FRMD4B, NOL9, NMRAL1,
RBM18, FKBP9, IL6R, APP, PITPNB, ZZEF1, PGAP2, CSGALNACT1, PRPF8, TLN2, MACROD2, TET2, AUH, LAMTOR4, NR1D2, METTL25, NDUFV2, SMARCAD1, TTC7B, UPP1, ATP6V0C, ELL, USP3, PSD3, ST6GALNAC2,
ALLC, CDYL, FAM234B, EIF6, LPO, LAMP1, CLDN5, DZANK1, CCDC157, HAX1, TSPAN31, GTPBP2, HSPBP1, TCEANC, NAV3, H4C1, TMEM106B, METRNL, WDPCP, FBXW11, TMEM244, PKNOX2, SPATA31G1, FNIP1, RYR2,
TMEM259, MRPL4, SERPINB8, SLA, MARS1, ZNF385B, UBQLN1, MRPS15, SH3BP2, PABIR1, ENPP6, AP2B1, SNX14, ATAD1, PDE4B, MUC13, MS4A6A, PSMC4, EIF4A1, MITF, MYL6, APELA, RTKN, LSR, GULP1,
CEP128, MCRIP1, APOLD1, TTC1, RNF19A, FLVCR1, RND1, JAML, STK33, FRRS1L, TOMM5, C1orf162, TTC6, TNFSF15, MRPS30, HSDL2, COL4A2, PHACTR3, KYAT1, GNS, SLC25A44, CLCN3, RNF166, RAB6A, GPR146,
CSPP1, DIS3L2, CCDC192, PTCH1, QKI, SLC25A16, KATNIP, GZMB, PXT1, ZNF320, L3MBTL3, HDAC9, IMPDH2, PSMB5, SH2D3C, TRIM49, VPS11, FBXO32, GRIN3A, CYP4F12, CNN1, PRPS2, ZBTB41, ISG15, PANK4,
RPL13A, TTI1, CDK11A, MGME1, XDH, TMEM63B, ATXN7L1, CCDC180, AURKB, MZF1, CPB1, MIS12, GART, TMC6, CD55, GET4, KMT5C, COL19A1, SLC25A45, RPS15A, RIMKLB, MRPL50, ZMIZ1, ASAP2, AIM2,
SMPD1, GALNT11, SPRED1, SPAG4, HLA-DOB, MYO10, FOXN1, ATG2A, TAB2, CPPED1, HSPD1, EVI2B, RPAP3, CACNB3, ZBTB10, CRB1, ZBTB32, ATG13, CMTR2, RHOH, CELF3, MAP3K12, HDLBP, LPAR2, DTNBP1,
DCTN4, H2AC11, TTC19, LARS1, PTPRF, BFSP2, YJU2B, WDR82, RNF4, DOC2B, HAUS5, HTR3A, WHR1, RAB2B, CBFA2T3, EXTL3, TFB1M, TNFAIP3, KPNA2, UBC, LAMP5, CENPH, CSNK1D, KNL1, E2F2,
WDFY4, SPNS3, LNPK, UBN2, NEK6, GPHRB, ZNF568, TMEM150B, SLC1A1, PNLIPRP3, PHF12, VPS4B, SHANK2, SLC38A5, KAT7, RAD18, PIK3CA, TMX3, NT5DC3, MMS19, UCN2, PPIG, WSB1, PPA2, GNL1,
CHMP1B, ZGRF1, KIF26B, PRRC2B, MIER1, NIPAL2, RPS27, LMNA, FERMT2, FOXN2, C22orf46P, TRIP4, SRGN, ATAD3A, KBTBD3, COX7B2, ACOX2, RBM22, CHPF, KCNMB2, STK17A, ATP2B1, ENAM, PM20D2, FBXO9,
AP3M2, UBE2F-SCLY, TMEM67, TNFSF14, CADM1, ACAT1, TEX50, PRP4K, CCDC150, GRB10, NQO2, DPP4, NEIL3, ESCO1, HACL2, SUGP2, CDT1, PEX14, FAM186B, PLGRKT, USP48, ARK2N, BCL6, NEMF, ZNF77,
GPER1, FDXR, ITSN1, IGKV1-37, CARS1, C19orf47, LRRC42, COX18, SEMG1, TRPV2, ZNF581, LCLAT1, WFDC11, E4F1, RPS29, ZNF260, HLA-DQA1, SCARA5, KIF18A, NUDCD2, PYCR2, KCNIP1, LRRK2, MAN2A2, DYNC2LI1,
FAM13C, THAP8, CASP1, AFG2B, SMARCC1, CANX, KCNC3, FUT3, TRIM22, TBC1D2B, CISH, TBC1D12, THUMPD2, CDK11B, SHPRH, CCR7, JAGN1, HERPUD1, RBM27, RAB5IF, SEC31A, CCNL1, PILRA, RGS18, RGS20,
RAB7A, HIVEP3, C19orf48P, NDRG1, GALNT14, DCAF16, EML1, SP100, GALK2, ARHGAP22, LMAN1L, MSRB1, WWC2, MYBPC1, INSYN2A, DUSP16, TNFRSF1A, TRIM31, TNFRSF10B, UBE2H, PAK1, PLK2, PPP2R3A, PACS2, ELP1,
MGAT2, RBMS1, GSE1, S100A10, DENND6A, SNX25, ANKRD54, CDKN3, RSRC2, IARS1, MDP1, C4orf54, CEP44, POC1A, ANO10, CDC42BPB, GPI, WDFY2, SDHAF3, MSLNL, MYL6B, ARFIP2, IL23A, CUL3, NAT1,
ADCY7, OSER1, HINT2, C1S, GLYATL1, DGUOK, SLC11A2, GNL3, MASTL, MPP7, STYK1, PGGT1B, RCN1, PALM2AKAP2, MAPKAPK5, ZFP41, DFFB, DSCR8, PCDH7, EBPL, ERCC6, EIF4B, ARL4A, IL40, S100PBP,
HMGB1, BACH1, SKIC2, HSD17B12, COPS2, CLN3, PNRC2, HOXB9, GPATCH4, SLC16A10, PLEKHG2, ESYT1, KLHL2, DNAJB4, NUP93, LPP, TRIP11, DOLK, TNFRSF11A, NSMAF, FHIT, ICE2, GPR183, SMG6, NBN,
SLC39A12, KDM4C, SAMD9, CDC42SE2, CBFA2T2, EFHC1, GAPDH, CELF1, EPB41, TMEM44, PFDN6, ZBTB20, TTC3, SF3B2, FRAT1, PTK2, TRMT11, USP7, ARSG, ATP6V0A1, KDM2A, MDH2, ALDH7A1, CASP4, NR1H2,
WIPF2, TRPC4AP, PLAAT2, PHC3, RTL3, ACSS2, YAP1, UNC50, TMEM42, AIP, WDR76, SFPQ, WBP2, TFF1, OSMR, TTC13, SERAC1, RNF139, F7, NCKAP1L, SPSB3, EXOC4, KIAA0930, CRTAM, MFSD6,
TARS1, C2CD5, DDX19B, VPS37B, TMEM116, SPACA3, FBLIM1, IL21, USP24, IGLV2-8, SLMAP, PROP1, DDB2, SLCO2B1, SND1, NCBP1, DUSP8, TENT5D, FAM133A, DENND2B, ECPAS, RPL26, INO80B-WBP1, ACSL3, PDE4A,
CCDC121, DHX33, STAT6, RFC3, NRXN1, CFAP96, PRX, TRIM42, RAC1, TMOD4, PPP2R1A, NR2C1, SUMF2, LRRCC1, EXOC5, DESI1, ATF3, CFAP99, SMC5, SPRY4, LAMA2, SLC2A2, ARHGAP24, TRIM24, ZEB1,
RSU1, PLCXD2, FRMD6, TRAJ10, SH3TC1, MAD1L1, ABCA13, GTSF1, RSL24D1, ATP6V0A2, BNIP3L, CAMKMT, TIMM10B, IRF2, C6orf89, HELZ2, H2BC14, TRAV8-2, VPS41, ING4, PANO1, SUDS3, IST1, YME1L1, ARIH2,
C3orf49, PRDM1, TFDP2, RTN3, SLC4A4, MT-ND4, ASB11, RYR3, CCL4, NPLOC4, KRABD3, PTTG1IP, ISOC2, PRPF38A, RPL18, PEMT, SLC39A10, FOXK2, SRPRB, NFIL3, FCRL1, SKIC8, COL9A1, AP4B1, ZNF385D,
SLC1A4, TRNAU1AP, PPP1R36, C6orf62, MEOX1, ETS2, MAGI2, COQ5, SLC38A9, EIF1, C1QTNF7, OSBPL7, CTNNB1, GYG1, MIPOL1, PSMD9, MTHFD2, PSMA8, DYNC1LI2, PRMT3, PLS1, SEL1L3, P4HB, MATN1, XPO6,
GPR107, ALKBH1, ATPSCKMT, KRTAP6-3, ENTPD7, FRYL, CYRIB, SMIM36, FLACC1, ZFAND3, TBC1D16, KRT5, NCAPG, CPT1A, LYRM9, KIF21A, ST3GAL6, ZDHHC11, COASY, EHBP1L1, MS4A3, SDS, C12orf43, APLF, OGDH,
CUZD1, SUCLG1, FHIP1B, HHLA2, SLC7A6OS, CCDC91, PDGFRA, COL4A1, ERBB4, KCNN3, RPL37A, ZC2HC1C, RPH3A, OPRPN, SYNGR1, QPRT, CDV3, FAM228B, KIFAP3, KRTAP17-1, DAGLB, JCAD, CYP2C8, MIX23, DGKH,
GBP2, CCNI, OR2L2, SLC9B1, KRTAP25-1, ZSCAN5A, UGT2A3, IFT20, ABL2, EIF3I, CABS1, SNTG1, SNX5, HHIP, MSANTD3, FAM53C, LRRFIP2
